Organism: Mus musculus
Source: TFLink, small-scale evidence

Targets (1):
- Madcam1 (mucosal vascular addressin cell adhesion molecule 1): inferred by curator [TRRUST]; PMID 25320278, 29087512

Transcription factor: Nkx2-3 (NK2 homeobox 3)
